Organism: Schizosaccharomyces pombe
Source: Gene Ontology annotations
Aspect: molecular function
Evidence codes: IBA biological aspect of ancestor; IDA direct assay; IEA electronic annotation

Genes annotated directly (2):
- fas2: contributes to, IDA PMID:9693066 | enables, IEA
- fas1: enables, IDA PMID:9693066; IEA; IBA

GO term: fatty acid synthase activity
Catalysis of the reaction: acetyl-CoA + n malonyl-CoA + 2n NADPH + 2n H+ = long-chain fatty acid + n+1 CoA + n CO2 + 2n NADP+.
Identifier: GO:0004312
Synonyms: fatty-acid synthase activity
Parent terms: is a acyltransferase activity, transferring groups other than amino-acyl groups
